GO term: maintenance of epithelial cell apical/basal polarity
Species: Mus musculus
Database: Gene Ontology annotations
Description: The maintenance of the apicobasal polarity of an epithelial cell.
Identifier: GO:0045199
Parent terms: is a maintenance of apical/basal cell polarity; is a establishment or maintenance of epithelial cell apical/basal polarity
Aspect: biological process
Evidence codes: IEA electronic annotation; IGI genetic interaction; IMP mutant phenotype; ISO sequence orthology

Genes annotated directly (6):
- Crb2 (crumbs family member 2): involved in, IMP (occurs in germinal neuroepithelium) PMID:22072575
- Lhx2 (LIM homeobox protein 2): acts upstream of or within, IMP (occurs in somatic stem cell; occurs in hair follicle) PMID:24012369
- Nherf1 (NHERF family PDZ scaffold protein 1): involved in, IMP (occurs in ependyma; occurs in brain) PMID:25775275; IEA; ISO
- Pdcd6ip (programmed cell death 6 interacting protein): involved in, IMP PMID:27336173
- Wdr1 (WD repeat domain 1): involved in, IEA; ISO
- Wnt11 (WNT family member 11): acts upstream of or within, IGI with Wnt5a (occurs in notochordal sheath cell; occurs in notochord) PMID:25813538
